Organism: Homo sapiens
Source: Harmonizome dataset CCLE Cell Line Gene Mutation Profiles
Set type: cell line
Association: gene-cell line associations by mutation of gene in cell line
Measurement: gene mutation by hybrid capture sequencing

Genes (108):
- RPS6KL1 (ribosomal protein S6 kinase like 1)
- ACVR1C (activin A receptor type 1C)
- EPHA3 (EPH receptor A3)
- CDK11B (cyclin dependent kinase 11B)
- LRRK2 (leucine rich repeat kinase 2)
- NCAM1 (neural cell adhesion molecule 1)
- VEGFC (vascular endothelial growth factor C)
- P2RX7 (purinergic receptor P2X 7)
- STK25 (serine/threonine kinase 25)
- DLL4 (delta like canonical Notch ligand 4)
- TMEM123 (transmembrane protein 123)
- PGGT1B (protein geranylgeranyltransferase type I subunit beta)
- PAX3 (paired box 3)
- ALPK2 (alpha kinase 2)
- PGR (progesterone receptor)
- HAPLN1 (hyaluronan and proteoglycan link protein 1)
- PRKACB (protein kinase cAMP-activated catalytic subunit beta)
- TP63 (tumor protein p63)
- TGFB2 (transforming growth factor beta 2)
- DNAH8 (dynein axonemal heavy chain 8)
- IGF1R (insulin like growth factor 1 receptor)
- CREB3L2 (cAMP responsive element binding protein 3 like 2)
- CD44 (CD44 molecule (IN blood group))
- PAXIP1 (PAX interacting protein 1)
- HIF1A (hypoxia inducible factor 1 subunit alpha)
- TRPS1 (transcriptional repressor GATA binding 1)
- NR1H2 (nuclear receptor subfamily 1 group H member 2)
- HSP90AA1 (heat shock protein 90 alpha family class A member 1)
- PRKCQ (protein kinase C theta)
- CCNE1 (cyclin E1)
- FLNB (filamin B)
- EDN1 (endothelin 1)
- FOS (Fos proto-oncogene, AP-1 transcription factor subunit)
- PIK3C2A (phosphatidylinositol-4-phosphate 3-kinase catalytic subunit type 2 alpha)
- TTN (titin)
- CLTCL1 (clathrin heavy chain like 1)
- IFNB1 (interferon beta 1)
- ASPH (aspartate beta-hydroxylase)
- FASN (fatty acid synthase)
- USP6 (ubiquitin specific peptidase 6)
- MAP3K21 (mitogen-activated protein kinase kinase kinase 21)
- NEK7 (NIMA related kinase 7)
- ADGRG4 (adhesion G protein-coupled receptor G4)
- BCL3 (BCL3 transcription coactivator)
- ADAM28 (ADAM metallopeptidase domain 28)
- KAT6B (lysine acetyltransferase 6B)
- TEC (tec protein tyrosine kinase)
- MAML3 (mastermind like transcriptional coactivator 3)
- FMN2 (formin 2)
- APC (APC regulator of Wnt signaling pathway)
- DNMT3B (DNA methyltransferase 3 beta)
- MAP2K1 (mitogen-activated protein kinase kinase 1)
- RECQL4 (RecQ like helicase 4)
- CASP8 (caspase 8)
- PAK2 (p21 (RAC1) activated kinase 2)
- HIP1 (huntingtin interacting protein 1)
- GNAS (GNAS complex locus)
- STK31 (serine/threonine kinase 31)
- PRKDC (protein kinase, DNA-activated, catalytic subunit)
- ATF1 (activating transcription factor 1)
- PIK3R1 (phosphoinositide-3-kinase regulatory subunit 1)
- VDAC1 (voltage dependent anion channel 1)
- MECOM (MDS1 and EVI1 complex locus)
- MAML1 (mastermind like transcriptional coactivator 1)
- NUP98 (nucleoporin 98 and 96 precursor)
- ACACB (acetyl-CoA carboxylase beta)
- MAP3K4 (mitogen-activated protein kinase kinase kinase 4)
- MAP2K6 (mitogen-activated protein kinase kinase 6)
- DGKB (diacylglycerol kinase beta)
- CSMD3 (CUB and Sushi multiple domains 3)
- SKIL (SKI like proto-oncogene)
- MGA (MAX dimerization protein MGA)
- CYP1B1 (cytochrome P450 family 1 subfamily B member 1)
- PCDH15 (protocadherin related 15)
- FN1 (fibronectin 1)
- MAP3K14 (mitogen-activated protein kinase kinase kinase 14)
- LIMK2 (LIM domain kinase 2)
- CHRNA5 (cholinergic receptor nicotinic alpha 5 subunit)
- FLI1 (Fli-1 proto-oncogene, ETS transcription factor)
- ILK (integrin linked kinase)
- OR4E2 (olfactory receptor family 4 subfamily E member 2)
- NFIA (nuclear factor I A)
- EPHA6 (EPH receptor A6)
- FER (FER tyrosine kinase)
- MKRN3 (makorin ring finger protein 3)
- SULF1 (sulfatase 1)
- GRIA3 (glutamate ionotropic receptor AMPA type subunit 3)
- EIF4B (eukaryotic translation initiation factor 4B)
- TRPM7 (transient receptor potential cation channel subfamily M member 7)
- BIK (BCL2 interacting killer)
- HDAC6 (histone deacetylase 6)
- ETV1 (ETS variant transcription factor 1)
- ITPR2 (inositol 1,4,5-trisphosphate receptor type 2)
- EPHA7 (EPH receptor A7)
- FANCM (FA complementation group M)
- NOTCH3 (notch receptor 3)
- VAV1 (vav guanine nucleotide exchange factor 1)
- PAX7 (paired box 7)
- MAP3K5 (mitogen-activated protein kinase kinase kinase 5)
- NSD3 (nuclear receptor binding SET domain protein 3)
- KMT2C (lysine methyltransferase 2C)
- PDE4DIP (phosphodiesterase 4D interacting protein)
- BLNK (B cell linker)
- NOTCH4 (notch receptor 4)
- HERC2 (HECT and RLD domain containing E3 ubiquitin protein ligase 2)
- CACNB2 (calcium voltage-gated channel auxiliary subunit beta 2)
- TP53 (tumor protein p53)
- ADCK1 (aarF domain containing kinase 1)

Set: FU97
